# mRNA metabolic process

Organism: Aspergillus nidulans FGSC A4
Source: Gene Ontology annotations
Aspect: biological process
Evidence codes: IEA electronic annotation

The chemical reactions and pathways involving mRNA, messenger RNA, which is responsible for carrying the coded genetic 'message', transcribed from DNA, to sites of protein assembly at the ribosomes.

Genes annotated directly (1):
- pan3: involved in, IEA

Further genes annotated to more specific terms (212):
ANIA_04398, htz1, ANIA_01319, ccr4, ANIA_04585, ANIA_09338, ANIA_08857, ANIA_01495, ANIA_06495, cwc25, ANIA_05694, prp45, ANIA_01507, ANIA_05927, pan2, ANIA_03812, ANIA_00059, vts1, ANIA_11250, rse1, ANIA_07474, ANIA_00242, isy1, ANIA_00282, ANIA_00632,
ANIA_03170, ANIA_03669, ANIA_06007, prp8, ANIA_05154, ANIA_08015, ANIA_03924, ANIA_10537, ANIA_01340, ANIA_04551, ANIA_04665, ANIA_00109, ssdA, ANIA_06501, ANIA_02737, ANIA_10561, ANIA_06676, ANIA_07290, ANIA_04125, ANIA_11052, ANIA_00328, prp5, ANIA_06903, ANIA_05001, ANIA_00984,
ANIA_07447, ANIA_06735, AN1951, ANIA_06036, ANIA_09090, ANIA_09119, ANIA_06893, ANIA_10228, ANIA_04672, pfs2, cwc15, ANIA_02153, ANIA_04760, lea1, ANIA_07185, ANIA_00767, ANIA_02252, ANIA_09481, slu7, ANIA_05779, cbf5, ANIA_02080, ANIA_01521, ANIA_10719, ANIA_02457,
ANIA_04433, ANIA_01635, cwc2, ANIA_04458, ANIA_06681, ANIA_04721, ANIA_04631, ANIA_07665, ANIA_06713, ANIA_01172, ANIA_00714, ANIA_04090, ANIA_07714, ANIA_05196, ANIA_06244, ANIA_01408, ANIA_01802, ANIA_01944, ANIA_10454, ANIA_04431, LSM5, ANIA_10349, ANIA_02007, ANIA_06074, ANIA_04244,
clf1, rat1, ANIA_10758, ANIA_10164, dbp2, cyp1, ANIA_03657, syf1, ANIA_01992, ANIA_05962, ANIA_07492, ANIA_10409, ANIA_03014, ANIA_08045, ANIA_00072, ANIA_08001, cwc24, cwc22, ANIA_00917, triA, ANIA_01758, ANIA_01260, ANIA_06902, ANIA_02049, ANIA_09362,
cef1, bbp, ANIA_07746, rna14, ANIA_02893, ANIA_00247, ANIA_00646, ANIA_10963, ANIA_07554, ANIA_06695, ANIA_07442, ANIA_00874, ANIA_09151, ANIA_05898, ANIA_04936, ANIA_07014, kin28, abd1, ANIA_05578, ANIA_00505, fal1, ANIA_06507, spt4, LSM3, ANIA_05124,
rai1, ANIA_06111, ANIA_04057, ANIA_02105, ANIA_08845, ANIA_06142, ANIA_00653, ANIA_10484, ANIA_08276, ANIA_03739, prp46, ANIA_00727, ANIA_05535, LSM4, ANIA_00133, ANIA_01468, ANIA_04965, ANIA_10211, ANIA_10406, ANIA_04520, ded1, yth1, ANIA_07628, ANIA_05530, ANIA_07298,
ANIA_01776, ANIA_06913, ANIA_05532, ANIA_04032, ANIA_01249, ANIA_04530, ANIA_10194, ANIA_04617, ssuA, ANIA_10010, ANIA_04850, ANIA_06826, syf2, prp28, ANIA_07473, ANIA_05098, ANIA_02848, sub2, ANIA_03937, ANIA_01188, ANIA_06165, ANIA_04799, ANIA_02420, ANIA_06587, cwc26,
spp2, ANIA_06526, ANIA_02751, ANIA_10966, ireA, ANIA_03953, clp1, ANIA_01178, ANIA_07748, ANIA_09123, ANIA_00809, ANIA_06906

Identifier: GO:0016071
Synonyms: mRNA metabolism
Parent terms: is a RNA metabolic process
Child terms with annotated genes: mRNA processing (145); mRNA catabolic process (69); histone mRNA metabolic process (1); mRNA transcription (2); mRNA modification (6); mRNA methylguanosine-cap decapping (13)
